Luminal Progenitor Cell Breast Human
Homo sapiens, Enrichr library CellMarker 2024

Set type: marker genes of a cell type
Resource: http://bio-bigdata.hrbmu.edu.cn/CellMarker/

Genes (11):
ITGA6, CD24, KRT19, KRT5, PROM1, TNFRSF11A, KIT, SLPI, GABRP, EZH2, CD44
